# apoptotic signaling pathway

Organism: Xenopus laevis
Source: Gene Ontology annotations
Aspect: biological process
Evidence codes: IEA electronic annotation

The series of molecular signals which triggers the apoptotic death of a cell. The pathway starts with reception of a signal, and ends when the execution phase of apoptosis is triggered.

Genes annotated directly: acts upstream of or within, IEA (9):
apaf1.L, casp8ap2.L, casp8ap2.S, dapk1.L, dapk1.S, dido1.L, dido1.S, mllt11.L, mllt11.S

Further genes annotated to more specific terms (18):
bag6.L, stk11.L, chek2.L, crip1.L, coa8.L, hic2.S, topors.S, hic1.L, faslg.S, topors.L, bag6.S, bax.S, faslg.L, hic2.L, bax.L, crip1.S, rnf41.S, XB22065716.L

Identifier: GO:0097190
Synonyms: apoptotic signalling pathway; induction of apoptosis by extracellular signals
Parent terms: is a signal transduction; part of apoptotic process
Child terms with annotated genes: release of cytochrome c from mitochondria (2); extrinsic apoptotic signaling pathway (5); intrinsic apoptotic signaling pathway (13)
